Organism: Homo sapiens
Source: miEAA, GO Annotations indirect mature

microRNAs (17):
- hsa-miR-6791-3p
- hsa-miR-222-3p
- hsa-miR-6741-3p
- hsa-miR-30a-5p
- hsa-miR-4772-3p
- hsa-miR-4638-5p
- hsa-miR-4284
- hsa-miR-193b-3p
- hsa-miR-5193
- hsa-miR-1307-3p
- hsa-miR-484
- hsa-miR-6829-3p
- hsa-miR-6070
- hsa-miR-6890-3p
- hsa-miR-1304-3p
- hsa-miR-4485-5p
- hsa-miR-1281

microRNA set: nuclear polyadenylation-dependent antisense transcript catabolic process (GO:0071040)
